Gene set: aplnr
Organism: Homo sapiens
Source: Harmonizome dataset GeneRIF Biological Term Annotations
Set type: biological term
Association: gene-biological term associations from literature-supported statements describing functions of genes
Measurement: association by literature curation
apelin receptor. This gene encodes a member of the G protein-coupled receptor gene family. The encoded protein is related to the angiotensin receptor, but is actually an apelin receptor that inhibits adenylate cyclase activity and plays a counter-regulatory role against the pressure action of angiotensin II by exerting hypertensive effect. It functions in the cardiovascular and central nervous systems, in glucose metabolism, in embryonic and tumor angiogenesis and as a human immunodeficiency virus (HIV-1) coreceptor. Two transcript variants resulting from alternative splicing have been identified. [provided by RefSeq, Jul 2009] (NCBI Entrez Gene Database, 187)

Genes (2):
APLNR, ERG
